Organism: Homo sapiens
Source: Enrichr library Rummagene transcription factors
Set type: gene sets mined from supplementary tables of open-access papers
Resource: https://rummagene.com/

Genes (13):
- GPNMB (glycoprotein nmb)
- FOLR1 (folate receptor alpha)
- MT2A (metallothionein 2A)
- ISG20 (interferon stimulated exonuclease gene 20)
- ASIC1 (acid sensing ion channel subunit 1)
- ISG15 (ISG15 ubiquitin like modifier)
- S100G (S100 calcium binding protein G)
- S100A9 (S100 calcium binding protein A9)
- CLEC4E (C-type lectin domain family 4 member E)
- S100A8 (S100 calcium binding protein A8)
- MT1X (metallothionein 1X)
- CXCL11 (C-X-C motif chemokine ligand 11)
- RSAD2 (radical S-adenosyl methionine domain containing 2)

Gene set: PMC5723645-fimmu-08-01722.nxml--Log2 Ratio LPS Vs Saline IRF6
Study: PMC5723645
